Organism: Gallus gallus
Source: miEAA, GO Annotations indirect mature

microRNAs (1):
gga-miR-2131-5p

microRNA set: negative regulation of blood pressure (GO:0045776)
